Organism: Homo sapiens
Source: ChIP-Atlas target genes
Method: ChIP-seq peaks within 1 kb of the transcription start site, averaged over public experiments; at most 1,000 genes are listed

Genes ranked by mean peak score (2):
- MTRNR2L8 (MT-RNR2 like 8 (pseudogene))
- MTRNR2L2 (MT-RNR2 like 2 (pseudogene))

Factor: MED4 (mediator complex subunit 4)
